# Delta4-3-oxosteroid 5beta-reductase activity

Organism: Xenopus tropicalis
Source: Gene Ontology annotations
Aspect: molecular function
Evidence codes: IEA electronic annotation

Catalysis of the reaction: a 3-oxo-5beta-steroid + NADP+ = a 3-oxo-Delta(4)-steroid + H+ + NADPH. The enzyme from human efficiently catalyzes the reduction of progesterone, androstenedione, 17alpha-hydroxyprogesterone and testosterone to 5beta-reduced metabolites; it can also act on aldosterone, corticosterone and cortisol, but to a lesser extent. The bile acid intermediates 7alpha,12alpha-dihydroxy-4-cholesten-3- one and 7alpha-hydroxy-4-cholesten-3-one can also act as substrates.

Genes annotated directly (1):
- akr1d1 (aldo-keto reductase family 1, member D1): enables, IEA

Identifier: GO:0047787
Synonyms: 3-oxo-5beta-steroid:NADP+ delta4-oxidoreductase activity; 3-oxo-Delta(4)-steroid 5-beta-reductase activity; 3-oxo-Delta4-steroid 5beta-reductase activity; Delta4-3-oxosteroid 5-beta-reductase activity
Parent terms: is a enone reductase activity
